Disease: 46,XY complete gonadal dysgenesis
Species: Caenorhabditis elegans
Database: Alliance of Genome Resources disease annotations
Description: A gonadal dysgenesis that is characterized by a normal 46,XY karyotype along with a progressive loss of germ cells on the developing gonads of an embryo.
Identifier: DOID:14448
Synonyms: 46,XY DSD/46,XY CGD; 46 XY gonadal dysgenesis; 46, XY Gonadal Sex Reversal; 46,XY sex reversal; Pure Gonadal Dysgenesis 46,XY; Swyer Syndrome
Parent terms: is a gonadal dysgenesis; is a 46, XY Disorders of Sex Development
Child terms with annotated genes: congenital adrenal insufficiency (1); 46,XY gonadal dysgenesis with minifascicular neuropathy (10); 46,XY sex reversal 3 (1); 46,XY sex reversal 8 (7); 46,XY sex reversal 7 (10); 46,XY sex reversal 1 (1)
Evidence codes: IEA electronic annotation

Associated genes (12):
- grd-1 (Ground-like domain-containing protein): implicated via orthology, IEA based on Dhh (Mmu); IEA based on DHH (Hsa)
- grd-11 (GRounDhog (hedgehog-like family)): implicated via orthology, IEA based on DHH (Hsa); IEA based on Dhh (Mmu)
- grd-2 (Ground-like domain-containing protein): implicated via orthology, IEA based on Dhh (Mmu); IEA based on DHH (Hsa)
- hog-1 (HintN domain-containing protein): implicated via orthology, IEA based on Dhh (Mmu); IEA based on DHH (Hsa)
- qua-1 (Protein qua-1): implicated via orthology, IEA based on Dhh (Mmu); IEA based on DHH (Hsa)
- rha-2 (Putative ATP-dependent RNA helicase rha-2): implicated via orthology, IEA based on DHX37 (Hsa)
- sox-4 (Sex-determining region Y protein): implicated via orthology, IEA based on SRY (Hsa)
- wrt-1 (Warthog protein 1 N-product): implicated via orthology, IEA based on DHH (Hsa); IEA based on Dhh (Mmu)
- wrt-4 (Warthog protein 4 N-product): implicated via orthology, IEA based on DHH (Hsa); IEA based on Dhh (Mmu)
- wrt-6 (Warthog protein 6 N-product): implicated via orthology, IEA based on DHH (Hsa); IEA based on Dhh (Mmu)
- wrt-7 (Warthog protein 1): implicated via orthology, IEA based on DHH (Hsa); IEA based on Dhh (Mmu)
- wrt-8 (Warthog protein 8 N-product): implicated via orthology, IEA based on DHH (Hsa); IEA based on Dhh (Mmu)

Further genes annotated to more specific terms (9):
- C01G5.5 (NADP-dependent oxidoreductase domain-containing protein)
- C07D8.6 (NADP-dependent oxidoreductase domain-containing protein)
- C56G3.2 (NADP-dependent oxidoreductase domain-containing protein)
- cyp-44A1 (putative cytochrome P450 CYP44)
- exc-15 (NADP-dependent oxidoreductase domain-containing protein)
- F53F1.2 (NADP-dependent oxidoreductase domain-containing protein)
- nhr-25 (Nuclear hormone receptor family member nhr-25)
- Y39G8B.1 (NADP-dependent oxidoreductase domain-containing protein)
- ZC443.1 (NADP-dependent oxidoreductase domain-containing protein)
